Set: PMC6275309 F1
Species: Homo sapiens
Database: Enrichr library PFOCR Pathways 2023
Study: PMC6275309
Set type: genes read from a pathway figure of a published paper
Resource: https://pfocr.wikipathways.org/

Genes (10):
- APC (APC regulator of Wnt signaling pathway)
- CD46 (CD46 molecule)
- CD55 (CD55 molecule (Cromer blood group))
- CD55B
- CD59 (CD59 molecule (CD59 blood group))
- CD59B
- FH (fumarate hydratase)
- FLNB (filamin B)
- PC (pyruvate carboxylase)
- PCX
